microRNA set: Alzheimer disease susceptibility to
Species: Homo sapiens
Database: miEAA, MNDR precursor

microRNAs (27):
hsa-mir-93 hsa-mir-142 hsa-mir-9-1 hsa-mir-204 hsa-mir-30c-1 hsa-mir-520h hsa-mir-146a hsa-mir-199a-1 hsa-mir-520a hsa-mir-374a hsa-mir-380 hsa-mir-19b-1 hsa-mir-195 hsa-mir-30a hsa-mir-30e hsa-mir-526a-1 hsa-mir-134 hsa-let-7f-1 hsa-mir-378a hsa-mir-138-1 hsa-mir-92a-1 hsa-mir-135a-1 hsa-mir-125a hsa-mir-105-1 hsa-mir-194-1
hsa-mir-216a hsa-mir-181a-1
